Relations of Homo sapiens BTK in curated interaction databases, through Pathway Commons

BTK interacts with ABL1 (HPRD) [PMID 12445832]; ACTA1 (IntAct/BioGRID) [PMID 21080425]; ACTN1 (IntAct/BioGRID) [PMID 21080425]; ADAM15 (IntAct) [PMID 25825872]; AFG3L2 (IntAct/BioGRID) [PMID 21080425]; ANKRD54 (IntAct/BioGRID) [PMID 28514442, 32707033, 33961781, 36736316]; APP (BioGRID) [PMID 21832049]; AR (IntAct/BioGRID) [PMID 24728074]; ARHGAP17 (BioGRID/HPRD) [PMID 11431473]; ARID3A (IntAct/BioGRID) [PMID 15203319, 19214191]; ARRB1 (IntAct/BioGRID) [PMID 21988832]; ATP5F1A (IntAct/BioGRID) [PMID 21080425]; ATP5F1B (IntAct/BioGRID) [PMID 21080425]; AURKA (BioGRID) [PMID 28218735]; BCL2L11 (BioGRID) [PMID 15096481]; BECN1 (IntAct/BioGRID) [PMID 25814554]; BLNK (IntAct/BioGRID/HPRD) [PMID 10498607, 10556826, 12093870, 15087455, 16969585, 21482705 and 1 more]; BMX (HPRD) [PMID 12573241]; CAV1 (BioGRID/HPRD) [PMID 11751885]; CBL (BioGRID/HPRD) [PMID 7629518, 9408950, 10427990, 10826882]; CBLB (BioGRID) [PMID 12093870]; CD19 (IntAct/HPRD) [PMID 10201980, 12023340, 19214191]; CDC37 (IntAct/BioGRID) [PMID 28514442, 33961781]; CMTM3 (HPRD) [PMID 15087455]; COASY (BioGRID) [PMID 19763791].
BTK interacts with CORO1C (BioGRID) [PMID 21080425]; DAPP1 (HPRD) [PMID 11524430]; DBN1 (IntAct/BioGRID) [PMID 21080425]; DCPS (BioGRID) [PMID 29478914]; DDX3X (IntAct/BioGRID) [PMID 21080425]; EEF1A2 (IntAct/BioGRID) [PMID 21080425]; EPHA8 (BioGRID) [PMID 33961781]; ERBB3 (BioGRID) [PMID 22973453]; EWSR1 (BioGRID/HPRD) [PMID 9201297]; FAS (HPRD) [PMID 9751072]; FASLG (IntAct/BioGRID) [PMID 19807924]; FCER1G (IntAct) [PMID 11788586]; FLNA (IntAct/BioGRID) [PMID 21080425]; FYN (BioGRID) [PMID 8058772]; GAB1 (IntAct/BioGRID) [PMID 24728074]; GAPDH (IntAct/BioGRID) [PMID 21080425]; GNA12 (HPRD) [PMID 9796816]; GNAQ (BioGRID/HPRD) [PMID 9770463]; GNB1 (BioGRID/HPRD) [PMID 7972043, 11698416]; GNG2 (HPRD) [PMID 7972043]; GP6 (IntAct/DIP) [PMID 19940238]; GRB2 (IntAct/BioGRID) [PMID 19380743, 20936779]; GTF2I (IntAct/BioGRID/HPRD) [PMID 9012831, 10373551, 11373296, 14623887, 15096481, 19214191]; HADHA (IntAct/BioGRID) [PMID 21080425]; HCK (IntAct/BioGRID/HPRD) [PMID 8058772, 32707033].
BTK interacts with HLA-A (IntAct) [PMID 34591642]; HMGCS1 (BioGRID) [PMID 19953087]; HRAS (BioGRID) [PMID 30442766]; HRNR (IntAct/BioGRID) [PMID 21080425]; HSP90AA1 (IntAct/BioGRID) [PMID 22939624, 28514442, 33961781]; HSP90AA5P (BioGRID) [PMID 33961781]; HSP90AB1 (IntAct/BioGRID) [PMID 22939624, 33961781]; HSP90AB3P (IntAct/BioGRID) [PMID 28514442, 33961781]; IBTK (IntAct/BioGRID/HPRD) [PMID 11577348, 18596081, 21482705]; IGHM (IntAct) [PMID 19214191]; IRAK1 (BioGRID/HPRD) [PMID 12724322]; ITK (HPRD) [PMID 12445832]; JAK1 (BioGRID/HPRD) [PMID 9178903]; KATNB1 (IntAct/BioGRID) [PMID 28514442, 33961781]; KHDRBS1 (BioGRID/HPRD) [PMID 9201297, 22745667]; KIF14 (BioGRID) [PMID 31586073]; KIT (HPRD) [PMID 15007095]; KRAS (BioGRID) [PMID 30442766]; KRT5 (IntAct/BioGRID) [PMID 21080425]; LPXN (BioGRID) [PMID 33961781]; LYN (BioGRID/HPRD) [PMID 8058772]; MAL (IntAct) [PMID 22366891]; MAP3K4 (IntAct/BioGRID) [PMID 28514442, 33961781]; MAPK1 (HPRD) [PMID 15087455]; MDM2 (BioGRID) [PMID 29290977].
BTK interacts with MED28 (IntAct/BioGRID) [PMID 16964398]; MEOX2 (IntAct/BioGRID) [PMID 25910212]; MET (IntAct/BioGRID) [PMID 24728074]; MPP7 (BioGRID) [PMID 26344197]; MRPS22 (IntAct/BioGRID) [PMID 25814554]; MYD88 (BioGRID/HPRD) [PMID 12724322]; MYLK2 (IntAct/BioGRID) [PMID 21080425]; NDUFS1 (IntAct/BioGRID) [PMID 21080425]; NHLRC2 (BioGRID) [PMID 30397336]; NR2C2 (BioGRID) [PMID 30463901]; NRAS (BioGRID) [PMID 30442766]; PDE7B (BioGRID) [PMID 36736316]; PIK3AP1 (HPRD) [PMID 11163197]; PIK3R3 (IntAct/BioGRID) [PMID 25814554]; PIP4K2A (HPRD) [PMID 14614854, 15046600]; PIP4K2B (HPRD) [PMID 15046600]; PIP4K2C (HPRD) [PMID 15046600]; PIP5K1A (HPRD) [PMID 14614854, 15046600]; PIP5K1B (HPRD) [PMID 14614854, 15046600]; PIP5K1C (HPRD) [PMID 14614854, 15046600]; PKDREJ (HPRD) [PMID 15203319]; PLAU (IntAct/BioGRID) [PMID 21988832]; PLCG1 (HPRD) [PMID 15184383]; PLCG2 (BioGRID/HPRD) [PMID 10981967, 11507089, 12093870, 17290227]; POTEKP (IntAct/BioGRID) [PMID 21080425].
BTK interacts with PRC1 (BioGRID) [PMID 31586073]; PRKCA (HPRD) [PMID 11788586]; PRKCB (BioGRID/HPRD) [PMID 11598012, 12679936]; PRKCE (HPRD) [PMID 11788586]; PRKCQ (IntAct/HPRD) [PMID 11788586]; PRKCZ (HPRD) [PMID 11788586]; PRKD1 (BIND/BioGRID/HPRD) [PMID 10561498]; PRRG4 (IntAct) [PMID 23873930]; RELA (HPRD) [PMID 15849198]; RFTN1 (IntAct) [PMID 19214191]; RIGI (BioGRID) [PMID 32513696]; RPS3 (IntAct/BioGRID) [PMID 21080425]; RPS6KB1 (BioGRID) [PMID 16640565]; RPS6KB2 (BioGRID) [PMID 16640565]; SFN (IntAct) [PMID 36931259]; SFPQ (IntAct/BioGRID) [PMID 21080425]; SH2B2 (HPRD) [PMID 10872802]; SH3BP5 (IntAct/BioGRID/HPRD) [PMID 9571151, 10339589]; SMURF1 (BioGRID) [PMID 20804422]; SPTA1 (IntAct/BioGRID) [PMID 21080425]; STAT5A (BioGRID/HPRD) [PMID 8617237, 11413148]; SYK (BioGRID/HPRD) [PMID 10427990, 11226282]; TAF1 (BIND) [PMID 12808131]; TCL1A (BioGRID) [PMID 36736316]; TEC (HPRD) [PMID 12445832].
BTK interacts with TIRAP (BioGRID/HPRD) [PMID 12724322, 16439361]; TLR4 (BioGRID/HPRD) [PMID 12724322]; TLR6 (BioGRID/HPRD) [PMID 12724322]; TLR8 (BioGRID/HPRD) [PMID 12724322]; TLR9 (BioGRID/HPRD) [PMID 12724322]; TNFRSF10A (HPRD) [PMID 15007095]; TP53 (BioGRID/HPRD) [PMID 15355990, 32807901]; TTC9C (IntAct/BioGRID) [PMID 28514442, 33961781]; TUBA4A (IntAct/BioGRID) [PMID 21080425]; TUBB4B (IntAct/BioGRID) [PMID 21080425]; TWF1 (IntAct/BioGRID) [PMID 21080425]; VAV1 (BioGRID/HPRD) [PMID 9201297]; WAS (IntAct/BioGRID/HPRD) [PMID 8892607, 10427990]; WASF2 (HPRD) [PMID 10427990].
BTK is in a complex with GNB1 (CORUM) [PMID 7972043]; GNG2 (CORUM) [PMID 7972043].